Organism: Homo sapiens
Source: Harmonizome dataset Guide to Pharmacology Protein Ligands of Receptors
Set type: ligand (protein)
Association: receptor-ligand (protein) associations by expert curation
Measurement: association by literature curation

Genes (3):
CCR5 HRH4 CCR2

Gene set: CCL16
chemokine (C-C motif) ligand 16. This gene is one of several cytokine genes clustered on the q-arm of chromosome 17. Cytokines are a family of secreted proteins involved in immunoregulatory and inflammatory processes. The CC cytokines are proteins characterized by two adjacent cysteines. The cytokine encoded by this gene displays chemotactic activity for lymphocytes and monocytes but not for neutrophils. This cytokine also shows a potent myelosuppressive activity and suppresses proliferation of myeloid progenitor cells. The expression of this gene is upregulated by IL-10. [provided by RefSeq, Jul 2008] (NCBI Entrez Gene Database, 6360)
Link: http://www.guidetopharmacology.org/GRAC/LigandDisplayForward?ligandId=6360
